Organism: Mus musculus
Source: miEAA, miRWalk GO mature

microRNAs (1):
mmu-miR-9-5p

microRNA set: GO0019919 peptidyl arginine methylation to asymmetrical dimethyl arginine
